Organism: Candida parapsilosis CDC317
Source: Gene Ontology annotations
Aspect: biological process
Evidence codes: IEA electronic annotation

Genes annotated directly (3):
- PGA4 (1,3-beta-glucanosyltransferase): acts upstream of or within, IEA
- FKS1: acts upstream of or within, IEA
- PHR2 (1,3-beta-glucanosyltransferase): acts upstream of or within, IEA

GO term: fungal-type cell wall (1->3)-beta-D-glucan biosynthetic process
The chemical reactions and pathways resulting in the formation of (1->3)-beta-D-glucans, compounds composed of glucose residues linked by (1->3)-beta-D-glucosidic bonds, found in fungal cell walls.
Identifier: GO:0071970
Synonyms: fungal-type cell wall 1,3-beta-D-glucan biosynthetic process; fungal-type cell wall 1,3-beta-glucan anabolism; fungal-type cell wall 1,3-beta-glucan biosynthesis; fungal-type cell wall 1,3-beta-glucan formation; fungal-type cell wall 1,3-beta-glucan synthesis; fungal-type cell wall beta-1,3-glucan anabolism
Parent terms: is a cell wall (1->3)-beta-D-glucan biosynthetic process; is a fungal-type cell wall beta-glucan biosynthetic process; is a fungal-type cell wall (1->3)-beta-D-glucan metabolic process
